# negative regulation of monocyte differentiation

Organism: Homo sapiens
Source: Gene Ontology annotations
Aspect: biological process
Evidence codes: IDA direct assay; IMP mutant phenotype

Any process that stops, prevents, or reduces the frequency, rate or extent of monocyte differentiation.

Genes annotated directly (5):
- HOXA7 (homeobox A7): involved in, IDA PMID:14704364
- APCS (amyloid P component, serum): involved in, IDA (occurs in blood plasma; results in development of circulating fibrocyte) PMID:14607961
- MIR125B1 (microRNA 125b-1): involved in, IDA (part of cellular response to vitamin D) PMID:28389358
- MYC (MYC proto-oncogene, bHLH transcription factor): involved in, IMP PMID:9924025
- CDK6 (cyclin dependent kinase 6): involved in, IDA PMID:26542173

Identifier: GO:0045656
Synonyms: down regulation of monocyte differentiation; down-regulation of monocyte differentiation; downregulation of monocyte differentiation
Parent terms: is a negative regulation of myeloid leukocyte differentiation; is a regulation of monocyte differentiation
Regulates: negatively regulates monocyte differentiation
